# negative regulation of phagocytosis, engulfment

Organism: Caenorhabditis elegans
Source: Gene Ontology annotations
Aspect: biological process
Evidence codes: IGI genetic interaction; IMP mutant phenotype

Any process that stops, prevents, or reduces the frequency, rate or extent of the internalization of bacteria, immune complexes and other particulate matter or of an apoptotic cell by phagocytosis.

Genes annotated directly (3):
- srgp-1 (Rho-GAP domain-containing protein): involved in, IGI with ced-6 PMID:21170032
- swan-1 (WD_REPEATS_REGION domain-containing protein): involved in, IGI with ced-10 PMID:16980389
- tat-1 (Phospholipid-transporting ATPase tat-1): involved in, IMP PMID:18436785

Further genes annotated to more specific terms (4):
abl-1, mtm-1, mtm-3, pdr-1

Identifier: GO:0060101
Parent terms: is a negative regulation of phagocytosis; is a regulation of phagocytosis, engulfment; is a negative regulation of membrane invagination
Regulates: negatively regulates phagocytosis, engulfment
Child terms with annotated genes: negative regulation of engulfment of apoptotic cell (4)
